Gene list: Mitochondrial complex III assembly
Species: Homo sapiens
Database: Harmonizome dataset WikiPathways Pathways 2024
Link: https://www.wikipathways.org/pathways/WP4921.html
Set type: pathway
Association: protein-pathway associations from curated pathways
Measurement: association by literature curation

Genes (16):
UQCRQ, UQCC3, UQCRB, MT-CYB, CYC1, UQCC2, UQCC1, UQCR10, UQCRC2, UQCR11, BCS1L, LYRM7, UQCRC1, UQCRFS1, TTC19, UQCRH
